Disease: Bernard-Soulier syndrome
Species: Rattus norvegicus
Database: Alliance of Genome Resources disease annotations
Description: A blood coagulation disease characterized by autosomal recessive inheritance of mucosal bleeding, purpuric skin bleeding, epistaxis, and menorrhagia with prolonged bleeding times, enlarged platelets and absence of platelet aggregation in response to von Willebrand factor that has material basis in mutation in the GP1BA gene, the GP1BB gene, or the GP9 gene which are subunits of the platelet membrane von Willebrand factor receptor complex, glycoprotein Ib. The forms of BSS caused by homozygous or compound heterozygous mutation in these genes are here referred to as types A1, B, and C, respectively.
Identifier: DOID:2217
Synonyms: BDPLT1; Bernard-Soulier thrombopathy; BSS; deficiency of platelet glycoprotein 1b; deficiency of platelet glycoprotein Ib; Giant Platelet Syndrome
Parent terms: is a autosomal recessive disease; is a blood platelet disease; is a syndrome; is a Inherited Blood Coagulation Disease
Child terms with annotated genes: Bernard-Soulier syndrome type A2 (1)
Evidence codes: IEA electronic annotation

Associated genes (4):
- Gp1ba (glycoprotein Ib platelet subunit alpha): implicated via orthology, IEA based on GP1BA (Hsa), Gp1ba (Mmu)
- Gp1bb (glycoprotein Ib platelet subunit beta): implicated via orthology, IEA based on GP1BB (Hsa); IEA based on GP1BB (Hsa), Gp1bb (Mmu)
- Gp9 (glycoprotein IX (platelet)): implicated via orthology, IEA based on GP9 (Hsa); IEA based on GP9 (Hsa), gp9 (Dre)
- Vwf (von Willebrand factor): implicated via orthology, IEA based on VWF (Hsa)
